Organism: Homo sapiens
Source: DisGeNET, all sources
Class: Neoplastic Process

Score below 0.1, mostly text-mined (6):
NCAM1, BRAF, EPHB2, PPP3CA, MAPK1, MAP2K7

Disease: Dendritic cell neoplasm
UMLS: C1531553
